ripoptosome
Homo sapiens, Harmonizome dataset GO Cellular Component Annotations 2015

A protein complex whose core components are the receptor-interacting serine/threonine-protein kinases RIPK1 and RIPK3 (also called RIP1 and RIP3). Formation of the ripoptosome can induce an extrinsic apoptotic signaling pathway or a necroptotic signaling pathway. The composition of this protein complex may depend on several factors including nature of the signal, cell type and more. (Gene Ontology, GO_0097342)

Link: http://amigo.geneontology.org/amigo/term/GO:0097342
Set type: cellular component

Genes (7):
TICAM1 RIPK3 RIPK1 FADD CFLAR CASP8 CASP10
